GO term: negative regulation of T cell activation
Species: Macaca mulatta
Database: Gene Ontology annotations
Description: Any process that stops, prevents, or reduces the frequency, rate or extent of T cell activation.
Identifier: GO:0050868
Synonyms: down regulation of T cell activation; down-regulation of T cell activation; downregulation of T cell activation; negative regulation of T lymphocyte activation; negative regulation of T-cell activation; negative regulation of T-lymphocyte activation
Parent terms: is a regulation of T cell activation; is a negative regulation of lymphocyte activation; is a negative regulation of leukocyte cell-cell adhesion
Regulates: negatively regulates T cell activation
Child terms with annotated genes: negative regulation of T cell proliferation (41); negative regulation of T cell differentiation (29); negative regulation of alpha-beta T cell activation (32); negative regulation of T cell activation via T cell receptor contact with antigen bound to MHC molecule on antigen presenting cell (2)
Aspect: biological process
Evidence codes: IBA biological aspect of ancestor; IEA electronic annotation

Genes annotated directly (7):
- TIPE2 (TNF alpha induced protein 8 like 2): involved in, IBA
- FGL1 (fibrinogen like 1): involved in, IBA; IEA
- A0A5F8AGB5: involved in, IBA
- LAX1 (lymphocyte transmembrane adaptor 1): involved in, IBA; IEA
- PAG1 (phosphoprotein membrane anchor with glycosphingolipid microdomains 1): involved in, IEA; IBA
- PTPN22 (protein tyrosine phosphatase non-receptor type 22): involved in, IEA; IBA
- TIGIT (T cell immunoreceptor with Ig and ITIM domains): involved in, IBA; IEA

Genes annotated directly: involved in, IEA (17):
CD274 PDCD1LG2 IL4I1 FYN LAG3 CTSG LAPTM5 CBLB CBL PTPN11 PDCD1 GPNMB VTCN1 CTLA4 ILDR2 CSK UFL1

Further genes annotated to more specific terms (58):
- A0A1D5QGH4
- ANXA1 (annexin A1)
- ARG1 (arginase 1)
- ARG2 (arginase 2)
- ASCL2 (achaete-scute family bHLH transcription factor 2)
- BMP4 (bone morphogenetic protein 4)
- BTLA (B and T lymphocyte associated)
- CBFB (core-binding factor subunit beta)
- CD300A (CD300a molecule)
- CD69 (CD69 molecule)
- CEBPB (CCAAT enhancer binding protein beta)
- CRTAM (cytotoxic and regulatory T cell molecule)
- DAPL1 (death associated protein like 1)
- DLG5 (discs large MAGUK scaffold protein 5)
- drb1
- FOXJ1 (forkhead box J1)
- FOXP3 (forkhead box P3)
- GLI3 (GLI family zinc finger 3)
- GLMN (glomulin, FKBP associated protein)
- HAVCR2 (hepatitis A virus cellular receptor 2)
- HFE (homeostatic iron regulator)
- IFNB1 (interferon beta 1)
- IFNL1 (interferon lambda 1)
- IHH (Indian hedgehog signaling molecule)
- IL2 (interleukin 2)
- IRF1 (interferon regulatory factor 1)
- LGALS3 (galectin 3)
- LILRB1 (leukocyte immunoglobulin like receptor B1)
- LOC100427967 (galectin-9)
- LOC106993942 (galectin-9B)
- LOXL3 (lysyl oxidase like 3)
- MAMU-E (major histocompatibility complex, class I, E)
- MDK (midkine)
- PLA2G2A (phospholipase A2 group IIA)
- PLA2G2D (phospholipase A2 group IID)
- PLA2G2F (phospholipase A2 group IIF)
- PLA2G5 (phospholipase A2 group V)
- PRKAR1A (protein kinase cAMP-dependent type I regulatory subunit alpha)
- PRNP (prion protein)
- RC3H1 (ring finger and CCCH-type domains 1)
- RC3H2 (ring finger and CCCH-type domains 2)
- RUNX3 (RUNX family transcription factor 3)
- SDC4 (syndecan 4)
- SMAD7 (SMAD family member 7)
- SOCS1 (suppressor of cytokine signaling 1)
- SOCS5 (suppressor of cytokine signaling 5)
- STAT5A (signal transducer and activator of transcription 5A)
- TARM1 (T cell-interacting, activating receptor on myeloid cells 1)
- TBX21 (T-box transcription factor 21)
- TMEM131L (transmembrane 131 like)
- TNFRSF14 (TNF receptor superfamily member 14)
- TNFRSF21 (TNF receptor superfamily member 21)
- TWSG1 (twisted gastrulation BMP signaling modulator 1)
- VSIG4 (V-set and immunoglobulin domain containing 4)
- VSIR (V-set immunoregulatory receptor)
- ZBTB7B (zinc finger and BTB domain containing 7B)
- ZC3H12A (zinc finger CCCH-type containing 12A)
- ZC3H8 (zinc finger CCCH-type containing 8)
